abolished protein phosphorylation during cellular response to heat
Schizosaccharomyces pombe, PomBase single-locus phenotype annotations

A cellular process phenotype observed in the vegetative growth phase of the life cycle in which the phosphorylation of one or more specific proteins, or of specific protein sites, does not occur during a cellular response to heat.

Identifier: FYPO:0002130
Synonyms: abolished protein phosphorylation during cellular response to heat during vegetative growth; protein phosphorylation abolished during cellular response to heat
Parent terms: is a abolished protein phosphorylation during vegetative growth

Genes whose perturbation gives this phenotype (4):
- wis1 (mitogen-activated protein kinase kinase Wis1): wis1delta (deletion, Western blot assay) PMID:8649397; wis1delta (deletion, Western blot assay) PMID:9614178; wis1-AAA (amino_acid_mutation, Not assayed or wild type, Western blot assay) PMID:9718372; 1 more
- pyp2 (protein tyrosine phosphatase Pyp2): pyp2delta (deletion, Western blot assay) PMID:8649397
- pyp1 (protein tyrosine phosphatase Pyp1): pyp1+ (wild_type, Overexpression, Western blot assay) PMID:10398679
- rnc1 (RNA-binding protein Rnc1): rnc1+ (wild_type, Overexpression, Western blot assay) PMID:12931193
